Organism: Homo sapiens
Source: Harmonizome dataset GO Biological Process Annotations 2015
Set type: biological process

Genes (16):
- XRCC3 (X-ray repair cross complementing 3)
- USP44 (ubiquitin specific peptidase 44)
- NDRG1 (N-myc downstream regulated 1)
- LCMT1 (leucine carboxyl methyltransferase 1)
- TPR (translocated promoter region, nuclear basket protein)
- MAD2L1 (mitotic arrest deficient 2 like 1)
- CDK5RAP2 (CDK5 regulatory subunit associated protein 2)
- GEN1 (GEN1 structure-specific endonuclease)
- CCNB1 (cyclin B1)
- ANAPC15 (anaphase promoting complex subunit 15)
- HASPIN (histone H3 associated protein kinase)
- AURKA (aurora kinase A)
- HSF1 (heat shock transcription factor 1)
- PCID2 (PCI domain containing 2)
- DYNC1LI1 (dynein cytoplasmic 1 light intermediate chain 1)
- DUSP1 (dual specificity phosphatase 1)

Set: regulation of spindle checkpoint
Any process that modulates the rate, frequency, or extent of the spindle checkpoint, a cell cycle checkpoint that delays the metaphase/anaphase transition until the spindle is correctly assembled and oriented, and chromosomes are attached to the spindle. (Gene Ontology, GO_0090231)
Link: http://amigo.geneontology.org/amigo/term/GO:0090231
